Structure: P lineage cell
Species: Caenorhabditis elegans
Database: Alliance of Genome Resources curated wild-type expression
Description: A cell that is the P embryonic blast cell or is a lineal descendant of P.
Identifier: WBbt:0008590
Parent terms: is a Cell

Genes expressed here (5):
- gpa-4 (Guanine nucleotide-binding protein alpha-4 subunit): (Nematoda Life Stage, in situ reporter) PMID:34423282
- gpr-1 (G-protein regulator 1): (Nematoda Life Stage, immunohistochemistry) PMID:14534135
- gpr-2 (G-protein regulator 2): (Nematoda Life Stage, immunohistochemistry) PMID:14534135
- mcm-4 (DNA replication licensing factor mcm-4): (Nematoda Life Stage, immunohistochemistry) PMID:21146520
- oef-1 (C2H2-type domain-containing protein): (Nematoda Life Stage, RNA in situ) PMID:29167199; (embryo Ce, in situ reporter) PMID:29167199; 1 more
